Organism: Homo sapiens
Source: Enrichr library DisGeNET
Set type: genes associated with a disease
Resource: https://www.disgenet.org

Genes (16):
APOE, WNT1, GABBR1, MPDZ, DRD2, NOTCH2, SERPINA1, NOTCH1, SLC6A3, JAG1, NOTCH3, SLC6A4, MME, HGF, EGF, CD46

Set: Alagille Syndrome
